Organism: Homo sapiens
Source: Probes & Drugs

Targets (4):
- DUSP3 (dual specificity phosphatase 3): biochemical pActivity 5.21
- CDC25A (cell division cycle 25A): biochemical pActivity 5.12
- CDC25C (cell division cycle 25C): biochemical pActivity 4.66
- CDC25B (cell division cycle 25B): biochemical pActivity 4.9

Compound: PD218593
